Organism: Caenorhabditis elegans
Source: Alliance of Genome Resources disease annotations
Evidence codes: IEA electronic annotation

Associated genes (1):
- wdr-62 (Cep57 centrosome microtubule-binding domain-containing protein;Protein kinase domain-containing protein;WD Repeat protein;WD_REPEATS_REGION domain-containing protein): implicated via orthology, IEA based on WDR62 (Hsa), Wdr62 (Dme), Wdr62 (Mmu)

Disease: primary autosomal recessive microcephaly 2 with or without cortical malformations
A primary autosomal recessive microcephaly that has material basis in homozygous or compound heterozygous mutation in the WDR62 gene on chromosome 19q13.
Identifier: DOID:0070293
Synonyms: MCPH2; primary autosomal recessive microcephaly 2; primary microcephaly 2 with or without cortical malformations; primary microcephaly type 2
Parent terms: is a autosomal recessive primary microcephaly
